Organism: Bos taurus
Source: Gene Ontology annotations
Aspect: biological process
Evidence codes: ISS sequence or structural similarity

Genes annotated directly (2):
- FNTA (farnesyltransferase, CAAX box, subunit alpha): involved in, ISS
- FNTB (farnesyltransferase, CAAX box, beta): involved in, ISS

GO term: protein farnesylation
The covalent attachment of a farnesyl group to a protein.
Identifier: GO:0018343
Synonyms: protein amino acid farnesylation
Parent terms: is a protein prenylation
